Organism: Homo sapiens
Source: DSigDB
Evidence: ChEMBL activity

Targets (2):
- ADRA1A (adrenoceptor alpha 1A)
- MTOR (mechanistic target of rapamycin kinase)

Compound: Compound 401
